# protein localization to endosome

Organism: Dictyostelium discoideum
Source: Gene Ontology annotations
Aspect: biological process
Evidence codes: IBA biological aspect of ancestor; IMP mutant phenotype

A process in which a protein is transported to, or maintained in, a location within an endosome.

Genes annotated directly (2):
- DDB_G0276221 (hypothetical protein): involved in, IBA
- DDB_G0290971 (hypothetical protein): acts upstream of or within, IMP (has input vps4) PMID:37070811

Identifier: GO:0036010
Synonyms: protein localisation in endosome; protein localization in endosome
Parent terms: is a protein localization to organelle
